Phenotype: Aplasia of the parotid gland
Species: Homo sapiens
Database: Human Phenotype Ontology gene annotations
Description: Absence of the parotid gland.
Identifier: HP:0009740
Synonyms: Abnormally small parotid gland; Underdevelopment of parotid gland
Parent terms: is a Abnormal parotid gland morphology

Genes with this phenotype in their diseases (1):
- FGFR2 (fibroblast growth factor receptor 2): LADD syndrome 1 (OMIM:149730)
